# positive regulation of triglyceride catabolic process

Organism: Bos taurus
Source: Gene Ontology annotations
Aspect: biological process
Evidence codes: IEA electronic annotation; NAS non-traceable author statement

Any process that increases the frequency, rate, or extent of the chemical reactions and pathways resulting in the breakdown of triglyceride.

Genes annotated directly (1):
- APOC2 (apolipoprotein C2): involved in, NAS PMID:18635818

Genes annotated directly: involved in, IEA (6):
- APOA4 (apolipoprotein A4)
- PRKACA (protein kinase cAMP-activated catalytic subunit alpha)
- DAGLB (diacylglycerol lipase beta)
- PNPLA2 (patatin like phospholipase domain containing 2)
- APOA5 (apolipoprotein A5)
- ABHD5 (abhydrolase domain containing 5, lysophosphatidic acid acyltransferase)

Identifier: GO:0010898
Synonyms: positive regulation of triacylglycerol catabolic process
Parent terms: is a regulation of triglyceride catabolic process; is a positive regulation of lipid catabolic process; is a positive regulation of triglyceride metabolic process
Regulates: positively regulates triglyceride catabolic process
